Organism: Homo sapiens
Source: miEAA, miRWalk Organs mature

microRNAs (1):
- hsa-miR-433-3p

microRNA set: Extremities
